Organism: Mus musculus
Source: Gene Ontology annotations
Aspect: molecular function
Evidence codes: IBA biological aspect of ancestor; IDA direct assay; IEA electronic annotation; IEP expression pattern; ISO sequence orthology; ISS sequence or structural similarity

Genes annotated directly (5):
- Ppp1r3c (protein phosphatase 1, regulatory subunit 3C): enables, IEP PMID:18852261; IBA
- Ppp1r3f (protein phosphatase 1, regulatory subunit 3F): enables, IBA; IEA; ISO PMID:21668450
- Ppp1r3g (protein phosphatase 1, regulatory subunit 3G): enables, IDA PMID:21471512; IDA PMID:31553910; IBA
- Stbd1 (starch binding domain 1): enables, IEA; ISS
- Epm2a (epilepsy, progressive myoclonic epilepsy, type 2 gene alpha): enables, ISS; IEA; ISO

Genes annotated directly: enables, IBA (4):
Ppp1r3a, Ppp1r3e, Ppp1r3d, Ppp1r3b

GO term: glycogen binding
Binding to glycogen.
Identifier: GO:2001069
Parent terms: is a polysaccharide binding
